Organism: Mus musculus
Source: MSigDB 2026.2.Mm, Mammalian Phenotype Ontology

Members (52):
- Atp8a2 (ATPase, aminophospholipid transporter-like, class I, type 8A, member 2)
- Otc (ornithine transcarbamylase)
- Gpd1 (glycerol-3-phosphate dehydrogenase 1 (soluble))
- Cyp2a12 (cytochrome P450, family 2, subfamily a, polypeptide 12)
- Pnpla2 (patatin-like phospholipase domain containing 2)
- Thra (thyroid hormone receptor alpha)
- Tpi1 (triosephosphate isomerase 1)
- Lpin1 (lipin 1)
- Asah1 (N-acylsphingosine amidohydrolase 1)
- Cacna2d2 (calcium channel, voltage-dependent, alpha 2/delta subunit 2)
- Foxo6 (forkhead box O6)
- Rgn (regucalcin)
- Lpin3 (lipin 3)
- Klf15 (Kruppel-like transcription factor 15)
- Dhcr7 (7-dehydrocholesterol reductase)
- Vnn1 (vanin 1)
- Cln3 (CLN3 lysosomal/endosomal transmembrane protein, battenin)
- Hsd11b1 (hydroxysteroid 11-beta dehydrogenase 1)
- Prop1 (paired like homeodomain factor 1)
- Acadvl (acyl-Coenzyme A dehydrogenase, very long chain)
- Upp1 (uridine phosphorylase 1)
- Gfm1 (G elongation factor, mitochondrial 1)
- Slc16a2 (solute carrier family 16 (monocarboxylic acid transporters), member 2)
- Asl (argininosuccinate lyase)
- Tymp (thymidine phosphorylase)
- Arsk (arylsulfatase K)
- H6pd (hexose-6-phosphate dehydrogenase (glucose 1-dehydrogenase))
- Kmo (kynurenine 3-monooxygenase)
- Bckdhb (branched chain ketoacid dehydrogenase E1, beta polypeptide)
- Hgsnat (heparan-alpha-glucosaminide N-acetyltransferase)
- Cyp4f14 (cytochrome P450, family 4, subfamily f, polypeptide 14)
- Hint2 (histidine triad nucleotide binding protein 2)
- Akr1a1 (aldo-keto reductase family 1, member A1)
- Galc (galactosylceramidase)
- Cd38 (CD38 antigen)
- Dsel (dermatan sulfate epimerase-like)
- Pisd (phosphatidylserine decarboxylase)
- Acot13 (acyl-CoA thioesterase 13)
- Bcs1l (BCS1 homolog, ubiquinol-cytochrome c reductase complex chaperone)
- Gba2 (glucosidase beta 2)
- Aldh2 (aldehyde dehydrogenase 2, mitochondrial)
- Tm4sf5 (transmembrane 4 superfamily member 5)
- Pank1 (pantothenate kinase 1)
- Uros (uroporphyrinogen III synthase)
- Slc13a1 (solute carrier family 13 (sodium/sulfate symporters), member 1)
- Glrx2 (glutaredoxin 2)
- Nat1 (N-acetyl transferase 1)
- Lpin2 (lipin 2)
- Ass1 (argininosuccinate synthetase 1)
- Serpine1 (serine (or cysteine) peptidase inhibitor, clade E, member 1)
- Gba1 (glucosylceramidase beta 1)
- Ccs (copper chaperone for superoxide dismutase)

Gene list: MP_ABNORMAL_LIVER_ENZYME_COENZYME_ACTIVITY
altered ability of any enzyme or their cofactors, to act as catalysts to induce chemical changes in other substances in the liver
Exact source: MP:0014947
